Set: PMC7300082-41598 2020 66556 MOESM11 ESM.xlsx-Supplementary Table 10-NFKB1 NFKB1
Species: Homo sapiens
Database: Enrichr library Rummagene transcription factors
Study: PMC7300082
Set type: gene sets mined from supplementary tables of open-access papers
Resource: https://rummagene.com/

Genes (52):
ACADL, ADGRE1, ADH1A, ADH1B, ADH1C, ARID4B, BCAN, BCL2, BIRC5, BMPR1A, C8A, CDC6, CDKN1B, CLDN15, CSF1, CXCL11, CYP11B1, CYP11B2, CYP46A1, DMD, DUSP2, ELOA, ELOVL5, F2, GLS,
HBG1, HBG2, HDAC11, HGFAC, HSPA4L, ITGBL1, KCNMB1, MAP3K8, NFIL3, OGDH, PGLS, PLSCR1, PTPA, RAB31, RPL18, SCUBE1, SEC24D, SSR1, TFPI2, TLR3, TNFRSF12A, TRIAP1, TRIM10, TRIM21, TRIO,
VPS45, XBP1
